B cell, Mandibular alveolar bone
Mus musculus, CellMarker 2.0

Cell Ontology: CL:0000236
Papers: Mapping the immune microenvironment for mandibular alveolar bone homeostasis at single-cell resolution. Bone research 2021 (PMID 33723232)
Tissue: Mandibular alveolar bone
Condition: normal

Marker genes (1):
- Siglech (sialic acid binding Ig-like lectin H): experiment (PMID 33723232)
